# Hepatitis B Chronic

Organism: Homo sapiens
Source: miEAA, miRWalk Diseases mature

microRNAs (1):
- hsa-miR-122-5p
